Organism: Homo sapiens
Source: Harmonizome dataset GO Biological Process Annotations 2015
Set type: biological process

Genes (38):
- ACTA1 (actin alpha 1, skeletal muscle)
- ACTC1 (actin alpha cardiac muscle 1)
- ACTN2 (actinin alpha 2)
- ACTN3 (actinin alpha 3)
- DES (desmin)
- DMD (dystrophin)
- MYBPC1 (myosin binding protein C1)
- MYBPC2 (myosin binding protein C2)
- MYBPC3 (myosin binding protein C3)
- MYH2 (myosin heavy chain 2)
- MYH3 (myosin heavy chain 3)
- MYH4 (myosin heavy chain 4)
- MYH6 (myosin heavy chain 6)
- MYH7 (myosin heavy chain 7)
- MYH8 (myosin heavy chain 8)
- MYL1 (myosin light chain 1)
- MYL2 (myosin light chain 2)
- MYL3 (myosin light chain 3)
- MYL4 (myosin light chain 4)
- MYL6 (myosin light chain 6)
- MYL6B (myosin light chain 6B)
- NEB (nebulin)
- TCAP (titin-cap)
- TMOD1 (tropomodulin 1)
- TNNC1 (troponin C1, slow skeletal and cardiac type)
- TNNC2 (troponin C2, fast skeletal type)
- TNNI1 (troponin I1, slow skeletal type)
- TNNI2 (troponin I2, fast skeletal type)
- TNNI3 (troponin I3, cardiac type)
- TNNT1 (troponin T1, slow skeletal type)
- TNNT2 (troponin T2, cardiac type)
- TNNT3 (troponin T3, fast skeletal type)
- TPM1 (tropomyosin 1)
- TPM2 (tropomyosin 2)
- TPM3 (tropomyosin 3)
- TPM4 (tropomyosin 4)
- TTN (titin)
- VIM (vimentin)

Gene list: actin-myosin filament sliding
The sliding movement of actin thin filaments and myosin thick filaments past each other. (Gene Ontology, GO_0033275)
Link: http://amigo.geneontology.org/amigo/term/GO:0033275
